neovascular glaucoma
Xenopus laevis, Alliance of Genome Resources disease annotations

A glaucoma characterized by narrowing of the anterior chamber angle secondary to neovascularization along the iris and iridocorneal angle such that the aqueous fluid outflow is blocked and intraocular pressure becomes inappropriately elevated leading to optic nerve damage and visual field loss. Neovascular glaucoma has symptom progressive peripheral vision loss, decreased vision, and pain, redness, and headache in acute cases. Neovascular glaucoma can be related to abnormal angiogenesis with ischemic retinal diseases, inflammation, diabetes mellitus, intraocular malignancy, and autoimmune diseases.

Identifier: DOID:1687
Synonyms: neovascular glaucomas; secondary angle-closure glaucoma with rubeosis
Parent terms: is a glaucoma
Evidence codes: IEA electronic annotation

Associated genes (6):
- edn1.L (endothelin 1 L homeolog): marker via orthology, IEA based on EDN1 (Hsa)
- edn1.S (endothelin 1 S homeolog): marker via orthology, IEA based on EDN1 (Hsa)
- il6.L (interleukin 6 L homeolog): marker via orthology, IEA based on IL6 (Hsa)
- il6.S (interleukin 6 S homeolog): marker via orthology, IEA based on IL6 (Hsa)
- vegfa.L (vascular endothelial growth factor A L homeolog): marker via orthology, IEA based on VEGFA (Hsa)
- vegfa.S (vascular endothelial growth factor A S homeolog): marker via orthology, IEA based on VEGFA (Hsa)
